protein localization to cell cortex (GO:0072697)
Drosophila melanogaster, FlyEnrichr library GO Biological Process GeneRIF

Set type: genes linked to the term through PubMed papers that mention both

Genes (14):
- BicD (Bicaudal D)
- Cdc42 (Cell division cycle 42)
- chb (chromosome bows)
- Chc (Clathrin heavy chain)
- Dhc64C (Dynein heavy chain 64C)
- Dlish (Dachs ligand with SH3s)
- ds (dachsous)
- ft (fat)
- Khc (Kinesin heavy chain)
- l(2)gl (lethal (2) giant larvae)
- par-6 (par-6)
- pins (partner of inscuteable)
- syd (sunday driver)
- yki (yorkie)
